dTTP biosynthetic process
Macaca mulatta, Gene Ontology annotations

The chemical reactions and pathways resulting in the formation of dTTP, deoxyribosylthymine triphosphate.

Identifier: GO:0006235
Synonyms: dTTP anabolism; dTTP biosynthesis; dTTP formation; dTTP synthesis
Parent terms: is a deoxyribonucleoside triphosphate biosynthetic process; is a pyrimidine deoxyribonucleoside triphosphate biosynthetic process; is a pyrimidine deoxyribonucleotide biosynthetic process; is a dTTP metabolic process
Aspect: biological process
Evidence codes: IBA biological aspect of ancestor; IEA electronic annotation

Genes annotated directly (3):
- DTYMK (deoxythymidylate kinase): involved in, IBA
- TYMS (thymidylate synthetase): involved in, IEA
- CMPK2 (cytidine/uridine monophosphate kinase 2): involved in, IBA
